Set: Iron deficiency
Species: Homo sapiens
Database: Enrichr library DisGeNET
Set type: genes associated with a disease
Resource: https://www.disgenet.org

Genes (62):
AHSA1, STAT5B, PDE7A, BDH2, HAMP, HBA2, XPR1, SLC36A1, MAPK14, PMCH, TFRC, AIMP2, HIF1A, CP, IL1B, FXN, CYGB, TMPRSS6, HEPH, CDKL1, NUP43, TNF, CYCSP51, CYBRD1, HFE,
IGF1, CENPF, SLC11A1, MMP9, STAT5A, CDK20, IL1A, GATA1, VHL, NFKB1, CRK, PPARG, RNF19A, ACO1, FECH, CHMP2B, BDNF, DMRT1, FGF23, PRNP, BSG, EPAS1, PPARGC1A, MAPK1, JMJD6,
CRP, HBA1, SLC40A1, EPO, TFR2, PSMC6, SETD2, PRMT1, SLC11A2, SLC46A1, GRAP2, POLDIP2
